Organism: Xenopus tropicalis
Source: Alliance of Genome Resources disease annotations
Evidence codes: IEA electronic annotation

Associated genes (1):
- nbn (nibrin): implicated via orthology, IEA based on NBN (Hsa), Nbn (Mmu)

Disease: Nijmegen breakage syndrome
A syndrome characterized by chromosomal instability, microcephaly, growth retardation, immunodeficiency, cellular hypersensitivity to X-rays, and predisposition to cancer that has material basis in homozygous or compound heterozygous mutation in NBN on chromosome 8q21.3.
Identifier: DOID:7400
Synonyms: ataxia-telangiectasia variant 1; ataxia-telangiectasia variant V1; At-V1; autosomal recessive nonsyndromal microcephaly with normal intelligence; Berlin Breakage Syndrome; Immunodeficiency, Microcephaly, And Chromosomal Instability
Parent terms: is a autosomal recessive disease; is a syndrome; is a DNA Repair-Deficiency Disorders
